entry of viral genome into host nucleus through nuclear pore complex via importin
Xenopus tropicalis, Gene Ontology annotations

Viral penetration into the host nucleus where the viral genome passes through the nuclear pore complex (NPC) using the cellular importin transport machinery.

Identifier: GO:0075506
Synonyms: entry of viral genome into host nucleus via cellular importin transport through the nuclear pore complex
Parent terms: is a viral penetration into host nucleus
Aspect: biological process
Evidence codes: IEA electronic annotation

Genes annotated directly (1):
- kpna2 (karyopherin alpha-2 subunit like): acts upstream of or within, IEA
